# Persistent hyperinsulinemic hypoglycemia of infancy

Organism: Homo sapiens
Source: Enrichr library Rare Diseases AutoRIF ARCHS4 Predictions
Set type: genes associated with a disease
Resource: https://amp.pharm.mssm.edu/geneshot/

Genes (200):
A1CF, AADAC, ABCB4, ABCC6, ABCG5, ABCG8, ACOX1, ACOX2, ACSM2A, ACSM2B, ACSM5, ADH1A, ADH1C, ADH4, ADH6, AFM, AGFG2, AGT, AGXT, AGXT2, AHSG, AKR1C4, ALB, ALDH4A1, AMBP,
ANG, ANGPTL3, AOX1, APCS, APOA2, APOA5, APOC1, APOC2, APOC3, APOC4-APOC2, APOH, ARG1, ARHGEF10L, ASGR1, ASGR2, BAAT, BHMT2, C1orf115, C2, C2orf72, C3, C3P1, C4A, C4B, C4BPA,
C5, C6, C8A, C8B, C9, CES2, CFB, CFHR2, CFHR5, CFI, CPB2, CREB3L3, CYP2C18, CYP2C8, CYP2C9, CYP2D6, CYP2E1, CYP4A11, CYP4A22, CYP4F12, CYP4F2, CYP8B1, DPYS, ECHDC2, EHHADH,
ENTPD5, EPHX1, EPHX2, F10, F11, F13B, F2, F5, F7, F9, FABP1, FGA, FGB, FGFR4, FGG, FGL1, FMO5, FTCD, G6PC1, GC, GJB1, GLYCTK, GPT, GYS2, H6PD,
HAO1, HGD, HGFAC, HNF4A, HP, HPD, HPN, HPR, HPX, HRG, HSD17B6, HYAL1, INHBC, ITIH1, ITIH2, ITIH3, ITIH4, KHK, KNG1, LDHD, LRP5, MAN1A1, MAOB, MAT1A, MBL2,
MLXIPL, MST1, MST1P2, MTARC2, MTND4P20, MTTP, MYORG, NAT2, NR1H4, NR1I2, ORM1, ORM2, OTC, PAH, PBLD, PC, PCK1, PCK2, PCSK6, PIPOX, PLA2G12B, PLG, PON1, POR, PROC,
PRODH2, RAB17, RBP4, RGN, RNF128, RP11-407N17.3, RP11-903H12.5, RP4-608O15.3, RP5-966M1.6, SAA4, SEC16B, SELENOP, SEMA4G, SERPINA1, SERPINA10, SERPINA11, SERPINA4, SERPINA5, SERPINA7, SERPINC1, SERPIND1, SERPINF2, SLC17A4, SLC22A1, SLC22A7,
SLC25A47, SLC28A1, SLC2A2, SLC38A3, SLC38A4, SLC39A14, SLC39A5, SLC5A9, SLCO1B1, STBD1, SULT2A1, TDO2, TF, TM4SF5, TMEM176A, TMEM37, TMPRSS6, TMT1A, UGT1A4, UGT2B10, UGT2B4, UGT2B7, UROC1, VIL1, VTN
